# GOBP_POSITIVE_REGULATION_OF_PROTEASOMAL_UBIQUITIN_DEPENDENT_PROTEIN_CATABOLIC_PROCESS

Organism: Homo sapiens
Source: MSigDB 2026.2.Hs, GO biological process

positive regulation of proteasomal ubiquitin-dependent protein catabolic process

Members (77):
- NUB1 (negative regulator of ubiquitin like proteins 1)
- SH3RF2 (SH3 domain containing ring finger 2)
- ZYG11B (zyg-11 family member B, cell cycle regulator)
- HSPBP1 (HSPA (Hsp70) binding protein 1)
- RCHY1 (ring finger and CHY zinc finger domain containing 1)
- TF (transferrin)
- SIRT2 (sirtuin 2)
- CCDC6 (coiled-coil domain containing 6)
- RBX1 (ring-box 1)
- HECTD1 (HECT domain E3 ubiquitin protein ligase 1)
- RACK1 (receptor for activated C kinase 1)
- MDM2 (MDM2 proto-oncogene)
- CDC20 (cell division cycle 20)
- CEBPA (CCAAT enhancer binding protein alpha)
- PRICKLE1 (prickle planar cell polarity protein 1)
- PAQR3 (progestin and adipoQ receptor family member 3)
- HAMP (hepcidin antimicrobial peptide)
- AXIN2 (axin 2)
- PLK3 (polo like kinase 3)
- COP1 (COP1 E3 ubiquitin ligase)
- GSK3B (glycogen synthase kinase 3 beta)
- GABARAP (GABA type A receptor-associated protein)
- SOCS5 (suppressor of cytokine signaling 5)
- PIAS1 (protein inhibitor of activated STAT 1)
- ELOB (elongin B)
- NOP53 (NOP53 ribosome biogenesis factor)
- AKT1 (AKT serine/threonine kinase 1)
- HSPA1B (heat shock protein family A (Hsp70) member 1B)
- GSK3A (glycogen synthase kinase 3 alpha)
- DET1 (DET1 partner of COP1 E3 ubiquitin ligase)
- KLHL40 (kelch like family member 40)
- CSNK1A1 (casein kinase 1 alpha 1)
- STUB1 (STIP1 homology and U-box containing protein 1)
- PLK1 (polo like kinase 1)
- TRIB1 (tribbles pseudokinase 1)
- RFPL1 (ret finger protein like 1)
- KEAP1 (kelch like ECH associated protein 1)
- PABIR1 (PP2A Aalpha (PPP2R1A) and B55A (PPP2R2A) interacting phosphatase regulator 1)
- VCP (valosin containing protein)
- TRIB3 (tribbles pseudokinase 3)
- PSEN1 (presenilin 1)
- SOCS4 (suppressor of cytokine signaling 4)
- MAPK9 (mitogen-activated protein kinase 9)
- PABIR2 (PABIR family member 2)
- SET (SET nuclear proto-oncogene)
- NKD2 (NKD inhibitor of Wnt signaling pathway 2)
- BBS7 (Bardet-Biedl syndrome 7)
- SUMO1 (small ubiquitin like modifier 1)
- SIRT1 (sirtuin 1)
- RAD23A (RAD23 nucleotide excision repair protein A)
- CSNK1E (casein kinase 1 epsilon)
- DDRGK1 (DDRGK domain containing 1)
- SMAD7 (SMAD family member 7)
- FBXW8 (F-box and WD repeat domain containing 8)
- CDC20B (cell division cycle 20B)
- DAB2 (DAB adaptor protein 2)
- PABIR3 (PABIR family member 3)
- DDA1 (DET1 and DDB1 associated 1)
- CBFA2T3 (CBFA2/RUNX1 partner transcriptional co-repressor 3)
- AXIN1 (axin 1)
- PRKN (parkin RBR E3 ubiquitin protein ligase)
- SIRT6 (sirtuin 6)
- CSNK1D (casein kinase 1 delta)
- TRIB2 (tribbles pseudokinase 2)
- TAF1 (TATA-box binding protein associated factor 1)
- CLU (clusterin)
- LRRK2 (leucine rich repeat kinase 2)
- HSPA1A (heat shock protein family A (Hsp70) member 1A)
- MTOR (mechanistic target of rapamycin kinase)
- DNAJB2 (DnaJ heat shock protein family (Hsp40) member B2)
- SUMO2 (small ubiquitin like modifier 2)
- DVL1 (dishevelled segment polarity protein 1)
- PSMD10 (proteasome 26S subunit, non-ATPase 10)
- ZER1 (zyg-11 related cell cycle regulator)
- RNF180 (ring finger protein 180)
- FZR1 (fizzy and cell division cycle 20 related 1)
- USP5 (ubiquitin specific peptidase 5)

Exact source: GO:0032436
